Gene set: hsa-miR-550b
Species: Homo sapiens
Database: Enrichr library TargetScan microRNA 2017
Set type: predicted targets of a microRNA
Resource: http://www.targetscan.org/

Genes (1908):
A1CF, A4GNT, AAK1, ABAT, ABCA13, ABCA9, ABCB11, ABHD10, ABHD13, ABHD15, ABL2, ABRA, ACACA, ACAD11, ACADSB, ACAT1, ACER2, ACSL6, ACSS3, ACTBL2, ACTC1, ACVR2B, ADAM12, ADAMTS2, ADAMTS5,
ADAMTSL1, ADAMTSL3, ADAR, ADCY7, ADCYAP1R1, ADD2, ADD3, ADGRG5, ADGRG6, ADGRL3, ADIPOQ, AFAP1, AFDN, AFF1, AFF3, AFF4, AFG2A, AGFG2, AGL, AGMAT, AGO3, AGPAT3, AGPS, AIG1, AK3,
AKAP11, AKAP19, AKIP1, ALDH18A1, ALDH1A2, ALDH1A3, ALDH1L2, ALDH3A2, ALDH5A1, ALG10B, ALG13, ALPK1, AMER2, AMMECR1, AMOT, AMOTL1, ANG, ANGPT2, ANGPTL5, ANKFY1, ANKHD1-EIF4EBP3, ANKRD20A3P, ANKRD30A, ANKRD34C, ANKRD49,
ANLN, ANO3, ANO5, ANTXR1, ANXA4, AP3M2, AP4E1, APBB2, APH1B, APLNR, APOBEC3A, APOBEC3B, APOBEC3F, APOL6, APOLD1, APPL1, APRG1, AQP11, AREL1, ARFRP1, ARHGAP11A, ARHGAP17, ARHGAP19, ARHGAP20, ARHGAP26,
ARHGEF6, ARL17A, ARL4A, ARL5B, ARMC2, ARMCX3, ARMCX5, ARMH3, ARNT, ARNT2, ARRDC4, ARSD, AS3MT, ASAP1, ASAP3, ASB13, ASB7, ASB9, ASCC3, ASIC1, ASNSD1, ASPH, ASPN, ATF5, ATF6B,
ATG14, ATG2B, ATM, ATOH8, ATP11C, ATP2B2, ATP6V1A, ATP6V1C1, ATP9A, ATPAF1, ATPSCKMT, ATRN, ATRNL1, ATXN7L3B, AVPR1A, B3GNT5, B3GNT7, B4GALT6, BAAT, BACH2, BAG1, BAG4, BAG5, BARHL2, BAZ2A,
BBX, BCAP29, BCL2, BCL2L11, BCL6, BCL6B, BCLAF1, BCLAF3, BDNF, BEND4, BHLHE41, BID, BMPR1B, BMPR2, BNC2, BPHL, BRAP, BRD10, BRI3BP, BRWD1, BRWD3, BTBD1, BTBD3, BTBD7, BTG1,
BTN3A2, BTRC, C10orf105, C10orf95, C11orf58, C12orf76, C16orf46, C17orf58, C18orf54, C1orf21, C1orf94, C1QTNF7, C21orf91, C22orf46P, C2CD5, C2orf69, C5orf22, C5orf24, C6orf120, C6orf132, C6orf47, C8orf44, C9orf152, C9orf72, CA13,
CABLES1, CACNA1E, CACNB2, CACNB4, CACNG4, CACNG8, CADM2, CALD1, CALM1, CALN1, CALU, CAMK1G, CAMKK1, CAMSAP1, CAND1, CAPN14, CAPN5, CARINH, CARNMT1, CASP10, CASP14, CASP3, CASR, CAST, CAVIN2,
CBFA2T2, CBL, CBX5, CCDC32, CCDC38, CCDC47, CCDC50, CCDC6, CCDC68, CCDC73, CCDC88A, CCNA2, CCND2, CCNJL, CCNL2, CCP110, CCR4, CD164, CD1D, CD2AP, CD2BP2, CD40, CD47, CD53, CD59,
CD8B, CDC42SE1, CDC73, CDCA7, CDH1, CDH18, CDH23, CDHR3, CDIN1, CDIPT, CDK20, CDK6, CDKL2, CDRT4, CDS1, CDV3, CDX2, CEACAM7, CEBPG, CELF1, CEP104, CEP68, CERS6, CFAP418, CFAP97,
CHCHD7, CHD2, CHD6, CHKA, CHL1, CHMP1B, CHMP2B, CHN1, CHRDL1, CHRNA2, CHRNA3, CHST3, CHST5, CISD2, CLCC1, CLCN4, CLCN5, CLDN10, CLDN12, CLEC12B, CLEC4E, CLEC5A, CLHC1, CLIC4, CLIC5,
CLIC6, CLLU1, CLMP, CLN5, CLVS1, CLYBL, CMAS, CMTM4, CNOT8, CNP, CNR1, CNST, CNTNAP5, COA6, COBL, COG3, COG5, COG6, COL19A1, COL21A1, COL6A5, COL6A6, COPS2, CORIN, CORO1C,
COX15, CPD, CPEB1, CPEB3, CPM, CPNE5, CPSF6, CPXCR1, CR1, CREB5, CREBBP, CREBRF, CREG2, CRISPLD2, CRNKL1, CRTAP, CRTC1, CSNK1G1, CSNK2A1, CSRP1, CTC1, CTNNB1, CTNND1, CTPS2, CUL5,
CUX1, CXADR, CXCL12, CXCL3, CXCL6, CYB5B, CYB5R1, CYB5R2, CYFIP2, CYLD, CYP20A1, CYP2C18, CYP2J2, CYSLTR2, CYTH3, DAAM2, DAP, DAP3, DAPP1, DARS2, DAZ1, DAZ2, DAZ3, DAZ4, DAZL,
DBF4, DBR1, DBX2, DCAF10, DCAF12L1, DCAF17, DCAF4L1, DCAF4L2, DCAF7, DCLK1, DCLRE1C, DCP2, DCTN5, DCUN1D2, DCUN1D5, DCX, DDHD1, DDX17, DDX24, DDX43, DDX46, DDX52, DDX6, DEDD, DEGS1,
DENND11, DENND2A, DGKE, DHCR24, DHFR, DHRS13, DHRS7B, DHX33, DIO2, DIP2B, DIPK1B, DIRC1, DISC1, DIXDC1, DKK2, DLG2, DLX3, DMD, DMRTC2, DMXL1, DNAAF6, DNAAF9, DNAJA2, DNAJC16, DNAJC24,
DNAJC27, DNAJC3, DNAL1, DPAGT1, DPH3, DPY19L3, DPYD, DSC2, DSN1, DST, DSTN, DTD2, DTX3L, DTX4, DUSP10, DUXA, DYNC1LI2, DYNC2LI1, DYRK2, DZIP3, E2F3, E2F7, EAF1, EBF3, ECT2,
ECT2L, EDA2R, EDEM3, EDNRB, EEF1A1, EFCAB14, EFHC1, EFR3B, EGF, EHF, EHHADH, EIF1AX, EIF1B, EIF2AK3, EIF2B1, EIF4EBP3, EIF5A2, ELAPOR2, ELK4, ELMO1, EMC1, ENDOV, ENGASE, ENO4, ENTPD1,
ENTPD3, EOGT, EP400, EPB41L5, EPDR1, EPHA8, EPM2AIP1, EPPIN, ERBB3, ERBB4, ERBIN, ERCC4, ERI2, ERLIN2, ERLN, ERMP1, ERO1B, ERP44, ESAM, ESM1, ESRRB, ESRRG, ETNK1, ETV1, ETV3,
EVPLL, EXOC5, EXOC6, EXTL2, EYA3, EYS, EZR, F5, FAF2, FAM117B, FAM120C, FAM124A, FAM133A, FAM135B, FAM13B, FAM156A, FAM156B, FAM161A, FAM171B, FAM180B, FAM199X, FAM20A, FAM20B, FAM216B, FAM217B,
FAM218A, FAM219A, FAM228A, FAM229B, FAM32A, FAM8A1, FANCC, FAR1, FASLG, FAT4, FBXL17, FBXL2, FBXO27, FBXO28, FBXO30, FBXO32, FBXO41, FBXO45, FCGR3A, FCGR3B, FCHO2, FCRL5, FEN1, FEZ1, FGD5,
FGF12, FGF7, FGL2, FHIP1A, FHL2, FKBP4, FKBP5, FLRT2, FLRT3, FLT1, FLVCR1, FMN1, FMO5, FNBP1L, FOXK1, FRA10AC1, FREM2, FRMPD4, FUS, FUT4, FUT9, FXN, FXR2, FYCO1, G3BP2,
G6PC2, GAB1, GABPA, GABRB2, GABRB3, GAGE1, GALNT13, GALNT15, GANC, GATA4, GATAD2B, GBP4, GDAP1, GDF11, GDNF, GFM2, GFOD1, GFPT1, GFRA1, GGA2, GGCX, GHITM, GID8, GIMAP8, GIPC2,
GIT2, GJA5, GJC1, GK5, GLDN, GLRA2, GLRA3, GLS, GMFB, GNAL, GNL1, GNL3L, GNS, GOLGA3, GOLGA6L1, GOLGA6L6, GOLM2, GOLPH3L, GOPC, GORAB, GOSR2, GP5, GPCPD1, GPNMB, GPR158,
GPR173, GPR85, GPRASP3, GPRC5A, GPRIN3, GPSM3, GRB10, GREM1, GREM2, GRHL1, GRHL2, GRIA1, GRIA4, GRID1, GRIN3A, GRK1, GRK6, GRM6, GRPEL2, GSTT2, GSTT2B, GTF2H2C, GTPBP10, GUCY1B1, GUCY2C,
GXYLT1, GYS2, H1-0, HACD2, HADHA, HAS3, HAUS2, HAUS5, HBS1L, HDAC2, HECW2, HEMK1, HEPHL1, HEPN1, HERC3, HGSNAT, HIPK1, HIPK2, HLA-DPB1, HLF, HLTF, HMGA2, HMGCR, HNF4A, HNMT,
HNRNPU, HOOK3, HOXB6, HPRT1, HPS5, HS1BP3, HS6ST3, HSBP1, HSDL2, HTR2B, HTR2C, HUNK, HYAL1, IBA57, ICA1L, ICMT, ICOS, ICOSLG, ID4, IFI44L, IGF1R, IGF2, IGF2BP1, IGFBP3, IGFBP5,
IGLON5, IGSF11, IGSF5, IKBIP, IKZF2, IKZF3, IL15, IL16, IL17RD, IL17REL, IL22RA2, IL6ST, ILRUN, IMPG2, INKA2, INMT, INO80D, INPP5E, INPP5F, INSR, INTS2, INTS6, INTS6L, IP6K2, IPCEF1,
IPO7, IPO9, IQCJ, IRAK3, IRF4, IRGQ, IRX3, ITGA1, ITGA2, ITK, ITPRIPL2, JAG1, JAK3, JMJD6, KALRN, KBTBD11, KBTBD2, KBTBD8, KCMF1, KCNA1, KCNC1, KCND2, KCNH1, KCNIP2, KCNJ13,
KCNJ16, KCNK10, KCNK6, KCNN3, KCNS2, KCTD12, KCTD14, KCTD20, KCTD7, KDM2B, KDM4A, KDM7A, KIAA0408, KIAA1143, KIAA1328, KIAA1549, KIAA1671, KIF15, KIF2A, KIF3B, KIF5C, KIT, KITLG, KLF11, KLF12,
KLF13, KLF6, KLHL15, KLHL18, KLHL24, KLHL28, KLHL4, KLLN, KLRC4-KLRK1, KLRD1, KLRK1, KNOP1, KPNA6, KRABD4, KRABD5, KREMEN1, KRR1, KSR2, KTI12, KY, L3MBTL3, LACC1, LAMB3, LAMP2, LAMTOR5,
LANCL1, LAPTM4A, LARP1B, LARP4, LARP4B, LBR, LCOR, LDB3, LDLR, LENEP, LILRB2, LIMS1, LIN28A, LIN7C, LINC00598, LINC01465, LINGO2, LMAN1, LMLN, LMO4, LNPK, LONRF2, LOX, LPAR5, LPCAT2,
LPIN1, LPIN2, LPP, LRP2BP, LRP6, LRP8, LRR1, LRRC10B, LRRC34, LRRC3B, LRRC55, LRRC58, LRRC8B, LRRFIP2, LRRTM2, LRRTM4, LSM6, LSMEM1, LTB4R, LTN1, LUC7L2, LUC7L3, LUZP1, LYNX1, LYPD5,
LYSMD3, LZTS3, M1AP, MACC1, MACF1, MAF, MAGEA10, MAGEA12, MAGEA3, MAGEA4, MAGEA5P, MAGEA6, MAGEA8, MAGEA9, MAGEA9B, MAGEB1, MAGEB10, MAGEB4, MAGT1, MAL2, MALL, MALT1, MAN2A1, MANEA, MAOA,
MAP10, MAP1LC3B, MAP3K21, MAPK9, MAPKAPK3, MAPT, MARCKS, MARVELD1, MASP1, MAST3, MATN2, MBD1, MBNL1, MBNL3, MCC, MCM4, MCMBP, MCTP2, MCTS1, MDH1B, MDM2, MED14, MED21, MED23, MED9,
MEGF6, MEGF8, MESD, MET, METTL13, METTL21A, MFAP3, MFSD6, MGAM, MIB1, MICOS10, MID2, MIER3, MINAR1, MIR1915HG, MIS18BP1, MKS1, MLH3, MLLT3, MLX, MLXIP, MMAA, MMP16, MMP2, MMS22L,
MOB1A, MOB1B, MOB3B, MOBP, MOG, MON1B, MPEG1, MPHOSPH8, MPP7, MR1, MRAS, MRE11, MRPL15, MRPL17, MRPL30, MRPL35, MRPS14, MRPS16, MRPS35, MSANTD1, MSL2, MSL3, MSR1, MT-TP, MTAP,
MTCH2, MTCL3, MTF1, MTM1, MTMR12, MTMR2, MTMR3, MTMR4, MTNAP1, MTRNR2L10, MTRNR2L3, MTRNR2L7, MTURN, MTUS1, MTUS2, MUC13, MUC20, MVB12B, MXI1, MYCBP2, MYCT1, MYO15A, MYO1B, MYO5B, MYOC,
MYOZ2, MYPN, N4BP2L1, NAA30, NAA38, NAA50, NABP1, NANP, NARS1, NAV2, NCALD, NCAN, NCAPG, NCF2, NCK2, NCKAP5L, NCOA3, NDE1, NDFIP1, NDFIP2, NDN, NDUFA10, NDUFB3, NDUFB4, NDUFC2-KCTD14,
NEBL, NECAB1, NECTIN4, NEDD1, NEFL, NEK7, NEU1, NF1, NFAM1, NFE2L3, NFIA, NFIB, NFIL3, NFIX, NFRKB, NFXL1, NHSL1, NICN1, NIPA1, NIPBL, NKAIN3, NKD1, NKIRAS2, NKPD1, NKTR,
NLGN4X, NLGN4Y, NLRC3, NMD3, NME5, NMNAT2, NMRK1, NOL9, NOP58, NOTCH2, NOTCH2NLA, NOVA1, NOX4, NPC1, NPR3, NR4A2, NRCAM, NRIP1, NRK, NSD2, NSL1, NSUN2, NT5C2, NT5DC1, NTRK2,
NTRK3, NTSR1, NUAK2, NUBPL, NUDCD3, NUDT12, NUDT13, NUDT3, NUDT9, NUP133, NUP50, NUP58, NWD2, NXPE3, NXPH3, NYAP2, OAS2, OAZ2, ODR4, OGA, OGN, ONECUT2, OPA3, OPALIN, OPN5,
OR2H1, OR4C11, OR4N4, OTOGL, OTUD6B, OTUD7B, OTULINL, OXGR1, P2RY6, PAAF1, PAFAH1B1, PAG1, PAIP2B, PAK2, PAK3, PALM2AKAP2, PANK1, PAPPA2, PAQR3, PAQR4, PAQR8, PARD6B, PARP8, PARP9, PARVA,
PATL1, PAX6, PBDC1, PBLD, PBOV1, PBX1, PCDH10, PCDH11X, PCDH11Y, PCDH15, PCDH17, PCDH18, PCDH19, PCDH20, PCDH9, PCDHA9, PCDHB6, PCDHGA1, PCDHGA10, PCDHGA11, PCDHGA12, PCDHGA2, PCDHGA3, PCDHGA4, PCDHGA5,
PCDHGA6, PCDHGA7, PCDHGA8, PCDHGA9, PCDHGB1, PCDHGB2, PCDHGB3, PCDHGB4, PCDHGB5, PCDHGB6, PCDHGB7, PCDHGC3, PCDHGC4, PCDHGC5, PCNP, PCYOX1, PCYOX1L, PDCD2, PDCL, PDE10A, PDE4D, PDGFA, PDIK1L, PDLIM5, PDP1,
PDS5B, PDXK, PDZD2, PEX13, PEX5L, PEX6, PFKFB2, PGAP1, PGBD2, PGGT1B, PGM2L1, PGR, PHACTR2, PHC1, PHC3, PHF14, PHF6, PHIP, PHKA1, PHLDA1, PI15, PI4K2B, PID1, PIGA, PIGM,
PIK3AP1, PIK3C2A, PIK3C2B, PIK3IP1, PIPOX, PITHD1, PJA1, PKD2, PKHD1, PKNOX1, PKP2, PLA2G12A, PLA2G4C, PLAA, PLAG1, PLAGL2, PLAU, PLCB1, PLCXD3, PLD6, PLEKHA1, PLEKHA8, PLEKHB2, PLEKHF2, PLEKHG1,
PLEKHH2, PLEKHM3, PLPP6, PLRG1, PLXNA4, PMEPA1, PMM2, PNMA8A, PNN, PNO1, PNPO, POC1B, POFUT4, POLE3, POLK, POLR3G, POLR3GL, POP1, POU2F1, POU2F2, POU4F2, POU6F1, PPA2, PPARGC1B, PPIH,
PPM1A, PPM1E, PPM1H, PPM1K, PPP1CC, PPP1R12B, PPP1R2, PPP1R9A, PPP2CA, PPP2R5C, PPP4R4, PRDM15, PRDM16, PRDM6, PRDM7, PRELP, PRKAA2, PRKAB2, PRKAR2B, PRKCB, PRLHR, PRLR, PRMT2, PROS1, PROSER1,
PRP4K, PRR14L, PRR29, PRRC2B, PRRX1, PRTG, PRUNE2, PSAPL1, PSD3, PSG1, PSG7, PSMA5, PSMB7, PSMD9, PTAR1, PTCD2, PTCD3, PTGER3, PTGER4, PTGFRN, PTGIS, PTGR3, PTPN11, PTPN14, PTPN2,
PTPRK, PTPRT, PUM2, PUS10, PXMP4, PXN, QSER1, RAB11FIP1, RAB18, RAB22A, RAB23, RAB39B, RAB3B, RAB3GAP2, RAB3IP, RAB40C, RAB5B, RAB6C, RAB8B, RABEP1, RAD18, RAD50, RAG1, RALB, RALGAPB,
RALGPS1, RALGPS2, RANBP6, RAP2A, RAPGEF1, RAPH1, RASSF5, RASSF6, RASSF8, RB1, RBAK, RBBP4, RBM19, RBM44, RBM47, RBM8A, RBMX, RBMXL1, RC3H1, RCN1, RCOR3, RECQL, REEP1, REEP3, REEP5,
REG4, REPS2, RERG, REST, RETREG3, RFESD, RFFL, RFTN2, RGMB, RGPD1, RGS14, RHBDD1, RHBDL3, RIC8B, RIMKLA, RIMKLB, RIMS1, RIMS3, RLIM, RMP64, RNASEH2C, RND2, RNF10, RNF113B, RNF122,
RNF128, RNF14, RNF144A, RNF150, RNF170, RNF213, RNF41, RNF8, RNFT1, RNMT, ROBO1, ROCK1, ROR1, RORA, RPE, RPL28, RPRD2, RPS10-NUDT3, RPS6KA2, RRAGD, RRP15, RSAD1, RSPO2, RTKN2, RUNX1T1,
RUNX2, RUVBL1, RWDD4, S100A12, SAMD5, SAMD8, SAP30L, SART1, SAYSD1, SBDS, SBF1, SBF2, SBNO1, SCAF11, SCAI, SCARA5, SCD, SCN4A, SCN5A, SCN9A, SCOC, SCP2, SCRN1, SCRN3, SCYL3,
SDAD1, SEC22A, SEC22C, SEC62, SECISBP2, SECISBP2L, SEH1L, SELENOF, SELENOI, SELL, SEMA3C, SEMA6D, SENP5, SENP6, SEPHS2, SEPTIN11, SEPTIN6, SEPTIN7, SERINC1, SERINC5, SERP1, SERPINA1, SERPINA10, SERTM1, SESTD1,
SET, SETBP1, SETD7, SETDB2, SFPQ, SGCA, SGCD, SGIP1, SH2B3, SH3BGRL2, SH3GL2, SH3PXD2B, SH3TC2, SHF, SHISA6, SHISA9, SHROOM2, SIAH3, SIGLEC10, SIKE1, SIM1, SIN3A, SIRT5, SIX4, SKAP1,
SKI, SLC10A2, SLC12A3, SLC13A1, SLC16A12, SLC16A4, SLC18A2, SLC19A3, SLC1A2, SLC1A3, SLC1A4, SLC20A1, SLC22A15, SLC22A23, SLC24A1, SLC24A2, SLC25A38, SLC25A40, SLC26A7, SLC28A3, SLC2A11, SLC30A4, SLC30A7, SLC34A1, SLC35D1,
SLC35F2, SLC36A1, SLC36A4, SLC38A4, SLC39A13, SLC39A8, SLC41A1, SLC46A1, SLC49A4, SLC4A8, SLC52A3, SLC5A12, SLC5A3, SLC6A14, SLC71A2, SLC7A1, SLC7A14, SLC7A6, SLC8A1, SLC8A3, SLCO1A2, SLCO1B1, SLCO1C1, SLITRK2, SLITRK4,
SMAD2, SMAD5, SMARCA5, SMARCC1, SMC4, SMC5, SMCHD1, SMNDC1, SMPD3, SMYD4, SNRNP27, SNRPD1, SNX22, SNX29, SOAT1, SOCS4, SOCS5, SORBS1, SORD, SORL1, SORT1, SOX11, SOX12, SOX2, SP140,
SPATA6L, SPCS2, SPDYE1, SPDYE2, SPDYE3, SPDYE5, SPDYE6, SPG11, SPIN4, SPN, SPRED2, SPRY3, SPRY4, SPRYD7, SPSB2, SPTBN1, SPTLC2, SRD5A1, SREK1, SREK1IP1, SRGAP1, SRGAP3, SRI, SRPX, SRSF1,
SRSF12, SRSF6, SRSF7, SRXN1, SSH2, SSPN, SSR3, SSTR2, ST8SIA1, ST8SIA4, STARD13, STARD4, STAT3, STEAP2, STIM2, STK17A, STK38, STRN, STS, STUM, STX16, STX17, STX3, STX6, STXBP4,
STXBP5L, SUB1, SULT1C2, SUMF1, SUMO3, SUSD5, SUV39H2, SWAP70, SYNCRIP, SYNE1, SYNGR3, SYNJ2, SYNPO2, SYT14, SYT6, SZRD1, TACC1, TACR1, TAF13, TAF1C, TAF5L, TAL1, TAOK1, TASOR, TATDN3,
TBC1D12, TBC1D13, TBC1D15, TBC1D24, TBC1D30, TBC1D5, TBCEL, TBX19, TCAF1, TCEA1, TCEAL8, TCEANC2, TCERG1, TCIM, TECPR2, TENM1, TENT4B, TET3, TEX15, TEX2, TFAP2B, TFAP2E, TFB1M, TFEC, TGFA,
THAP2, THAP6, THBS2, THRB, THSD7A, TIAL1, TIFA, TIGAR, TIMM10B, TIMP2, TIPRL, TLCD2, TLK1, TLR4, TLR6, TLR7, TMCC1, TMED5, TMEM106A, TMEM123, TMEM132B, TMEM151B, TMEM158, TMEM167A, TMEM170B,
TMEM182, TMEM185B, TMEM203, TMEM209, TMEM213, TMEM215, TMEM217, TMEM220, TMEM231, TMEM232, TMEM256, TMEM260, TMEM33, TMEM39A, TMEM44, TMEM63A, TMEM71, TMEM92, TMF1, TMIE, TMIGD1, TMOD1, TMOD2, TMPO, TMPRSS2,
TNFRSF19, TNFSF15, TNKS2, TNPO3, TOE1, TOMM20, TOMM7, TOMM70, TOR1AIP1, TOR1AIP2, TOX4, TP63, TPCN2, TPD52L3, TPK1, TRAF3, TRAF4, TRAK2, TRAPPC6B, TREML2, TRIM13, TRIM25, TRIM35, TRIM44, TRIM52,
TRIM6, TRIM66, TRIM8, TRIM9, TRIQK, TRMT1L, TRMT44, TRMT5, TRPC5, TRPM4, TSC22D3, TSHZ2, TSLP, TSN, TSPAN11, TSPYL1, TTC22, TTC33, TTC39C, TTF2, TUBB1, TUBGCP4, TUSC3, TVP23C-CDRT4, TWF1,
TWSG1, TXLNB, TXNDC5, TYW5, UBA5, UBA6, UBD, UBE2E2, UBE2J1, UBE2W, UBE2Z, UBQLN1, UBXN7, UCP3, UGGT1, UGT2A3, UHMK1, UHRF2, ULK2, UMPS, UNC45A, UNC45B, UNKL, UPF3B, UQCC6,
UQCRB, URM1, USH2A, USP12, USP25, USP27X, USP35, USP45, USP6NL, UTP14C, UTP15, VAMP3, VAMP4, VAPB, VCAN, VCL, VCP, VGLL3, VPS26A, VPS53, VSX2, VTI1A, VWA5A, VWA8, WASF2,
WBP2NL, WDFY1, WDFY2, WDR27, WDR73, WDR76, WIPF1, WLS, WNK1, WNT10A, WNT16, WNT5A, WRN, XBP1, XIAP, XPNPEP2, XPO4, XRN1, XYLB, YAF2, YAP1, YBX3, YES1, YPEL4, YTHDC2,
YTHDF3, ZBED11, ZBTB21, ZBTB22, ZBTB40, ZBTB44, ZC3H15, ZC3HAV1, ZC4H2, ZCCHC17, ZCCHC4, ZDHHC15, ZDHHC17, ZDHHC20, ZDHHC21, ZDHHC8, ZEB2, ZFAND5, ZFHX3, ZFP14, ZFP3, ZFP30, ZG16, ZHX1, ZHX3,
ZIC1, ZIC3, ZIK1, ZKSCAN2, ZMYM2, ZNF107, ZNF12, ZNF134, ZNF175, ZNF184, ZNF202, ZNF208, ZNF22, ZNF24, ZNF248, ZNF260, ZNF273, ZNF285, ZNF287, ZNF322, ZNF326, ZNF354C, ZNF365, ZNF367, ZNF37A,
ZNF396, ZNF410, ZNF430, ZNF440, ZNF480, ZNF492, ZNF493, ZNF502, ZNF512, ZNF519, ZNF527, ZNF529, ZNF552, ZNF562, ZNF569, ZNF572, ZNF575, ZNF577, ZNF589, ZNF592, ZNF605, ZNF606, ZNF625, ZNF626, ZNF627,
ZNF629, ZNF641, ZNF648, ZNF652, ZNF654, ZNF655, ZNF671, ZNF678, ZNF69, ZNF697, ZNF708, ZNF716, ZNF718, ZNF732, ZNF737, ZNF766, ZNF772, ZNF776, ZNF793, ZNF80, ZNF805, ZNF814, ZNF829, ZNF835, ZNF92,
ZNFX1, ZPBP2, ZRANB1, ZSCAN26, ZSCAN31, ZSWIM7, ZXDC, ZYG11B
